Organism: Homo sapiens
Source: Enrichr library COVID-19 Related Gene Sets 2021
Set type: gene sets from coronavirus studies: infection signatures, host interactors and screen hits
Resource: https://maayanlab.cloud/covid19/

Genes (438):
ANKRD18A, SAG, FUT7, FMNL2, IGFLR1, DOCK3, LAIR2, DDIT3, TARP, REM2, RGS1, UNC13A, SRCIN1, DNAH12, MATK, PAK3, ID3, TNK2, COX19, NPHP1, CHCHD2, CHCHD5, ENTPD1, RASA4, FLT3LG,
PAXBP1, EGR3, CLEC6A, FAM171B, TEX9, ZNF292, XRCC4, RIIAD1, KPNB1, WFDC3, LTB, CCDC39, CAMK4, GCHFR, CDH23, ARHGEF38, CORO1A, ENTREP1, HELLS, UQCRQ, TRAPPC6A, CD2, DTX1, CLEC17A, ALDH3B2,
SPSB2, SESN3, DRC12, PTPRE, C1QC, SLC4A7, ERAP2, CFAP99, LCK, PPP1R42, PDGFB, GPR18, COL6A1, CENPB, DNAH9, CCDC178, MRPL33, UPF3B, JOSD2, IFI27L2, S1PR4, CD6, BIRC3, MORN1, DRC11,
TMED9, MAB21L1, CD200R1L, ABCA6, DNASE1L3, GATA2, TNFRSF13B, SCML4, HMGN5, TMPRSS6, PNISR, SPAG16, SCG3, SH2D1A, PFN4, WFIKKN1, NTRK1, GDPD3, SSNA1, MYRF, MAPK8IP2, BIRC7, PSMB9, ZMAT1, CDKL4,
VCAM1, PIM2, GFRA2, OFD1, TBX21, SETD1A, BIRC5, TPRN, CBX1, SPIB, SIT1, CD200, RSF1, ANP32A, ARRDC5, MYBPH, GRIP2, TBC1D10C, DDX11, GIMAP7, CTTNBP2, SCAND1, MRPS21, FAM228B, MEF2C,
SKAP1, EDN1, RASAL1, PTTG1, CLEC2D, SYF2, GPR65, HMGB3, CMIP, CPT1B, ICAM4, CEACAM4, SLFN11, KCNJ2, LAT, TCEAL2, KRR1, TNFRSF18, CMYA5, CLEC2B, CD3D, GCC2, PPP1R35, MSI2, HYPK,
CEP164, CETN3, ARL4C, MAP9, CDK2, FCRL2, OTUD7B, HEXIM1, CLK1, PTTG2, TOMM7, UPF2, SLC6A13, PRP4K, SNAI3, HMGXB4, CCDC148, C1QA, LRRIQ1, TIFAB, GTF2H5, PPIG, GIMAP8, CD96, TCL1A,
PIN4, SLIRP, TOX2, MORN3, CHMP4B, UBL5, CST7, IFT74, LTA, TTC32, RNASE1, SREK1, INA, CEP290, DCDC1, ANKRD26, RBBP6, RNPC3, RCSD1, LY9, CTSW, HCST, LARP7, P2RY10, CHD6,
PAX5, ZEB1, LRRC43, CALML4, TTC36, NKD1, CD164L2, XPA, ERVW-1, VCAN, PGBD3, RGS13, TNFRSF9, P2RY14, SUSD3, SAMD15, PLCG1, SAMD9L, PHF14, MBLAC1, RGS9, SPA17, AK9, SETD1B, CLSPN,
FCRL4, CLEC10A, EMC4, TXN, SNAI1, SFMBT2, CD27, PURB, FGFR1, USF2, PNLDC1, FCRL6, ALYREF, TMEM52, CDKN1B, SRSF11, MAT1A, GNG2, USP16, CENPM, FMN1, EPC1, HMGB2, LRRD1, GPR183,
DRD2, ABCA13, PGAM2, BFSP2, LIMD2, SMC4, FOLR2, CFAP210, RTKN2, ITM2A, DPRX, LCP2, CCND2, ZC3H8, ADORA1, GPATCH2, TCAP, SERF2, RYBP, FAM133B, PON1, DNLZ, CIRSR, EVI2A, ASB9,
DAPK2, MRC2, CD200R1, GZMK, CELF4, ZFYVE28, STX17, BDP1, CD1E, NOL7, TRAF3IP3, KLRF1, TYW3, SCN9A, UQCC5, BATF, DYNLRB1, ARGLU1, U2AF1, TESC, OLFML3, NAV3, LAG3, DPM3, SPON1,
CD1B, OXT, PET100, CHCHD1, FKBP2, CD69, GAPT, PSD3, BEX1, VPREB3, CCL5, PHF21A, CD70, BLK, CD79A, TSPAN33, MMP9, SERPINI1, LUC7L3, JAKMIP1, CD3G, FBRS, TRAT1, SEC62, UBN2,
LTBP1, RSBN1L, TNFRSF25, ENO2, CCDC181, U2AF2, CKS2, MMP12, S100A8, CDK11A, CD247, CD19, LSP1, TREM2, SCUBE3, UQCR10, NTNG2, PRSS41, RNMT, HPGDS, PI16, ACYP1, ZRANB2, ATXN1, LSM5,
MAPK10, RRAD, SLAMF7, CD244, ETS1, HMMR, ARID4B, MT1F, FNBP4, CD79B, CFAP144, IFT81, SNRPG, CWC15, SYCE3, SMC2, NDUFA6, MS4A1, IL7R, BCL11B, CREG2, CEP89, POU2AF1, SWT1, SSB,
LRRCC1, CNGA3, FCER1A, ERH, ADAMTS7, ABRA, ACTN3, FCRL5, PLTP, B4GALNT1, COX20, GATAD2B, RGS16, TENM2, RAMP1, INHBA, NTN5, USP44, CHRNA10, PSTPIP1, ARL3, DNASE1L2, MZB1, PNOC, GADD45B,
HOXB7, LUC7L, MNS1, PRSS57, TVP23A, LPAR6, ADAM19, DUSP4, TNIK, YTHDC1, ELL3, CEP135, PTPRCAP, ACIN1, CCDC122, ATP2B1, GFI1B, RGS10, HNRNPA0, EDNRA, PNN, PVRIG, CLDN2, CCDC171, ZGLP1,
CCDC167, LAT2, CCR6, TMEM40, SIRPG, CCR10, SPINK7, CD40LG, CARD16, HSPE1, NDUFB1, TMIGD3, CDK12

Gene list: Top 500 down genes for SARS-CoV-2 infection in Rhesus macaques at Group 2 dose in Bronchoalveolar Lavage at 1 DPI from GSE156701
Study: GSE156701
